Relations of Homo sapiens METTL16 in curated interaction databases, through Pathway Commons

METTL16 interacts with APP (BioGRID) [PMID 21832049]; BCAR1 (BioGRID) [PMID 33001583]; BRD4 (BioGRID) [PMID 32416067]; CPSF6 (BioGRID) [PMID 35271311]; FAM50A (BioGRID) [PMID 22939629]; GPRC5D (BioGRID) [PMID 33961781]; GYPA (BioGRID) [PMID 33961781]; H2AP (BioGRID) [PMID 33961781]; HCCS (IntAct/BioGRID) [PMID 26186194, 28514442, 33961781]; KCNK3 (IntAct) [PMID 36012204]; KIF14 (BioGRID) [PMID 31586073]; KPNA6 (BioGRID) [PMID 26472760]; LARP7 (BioGRID) [PMID 29845934]; LMBR1L (BioGRID) [PMID 31073040]; MEPCE (BioGRID) [PMID 17643375, 26472760, 29845934]; MFSD10 (BioGRID) [PMID 28525753]; NTRK1 (BioGRID) [PMID 25921289]; PTEN (BioGRID) [PMID 30631154]; RNU6-1 (BioGRID) [PMID 28525753]; SLC39A9 (IntAct/BioGRID) [PMID 28514442, 33961781]; SNRNP70 (BioGRID) [PMID 29802200]; SNU13 (BioGRID) [PMID 26344197]; SSB (BioGRID) [PMID 35271311]; TCEA1 (BioGRID) [PMID 26344197]; TRIM67 (BioGRID) [PMID 36215168].
METTL16 interacts with VIRMA (BioGRID) [PMID 29507755]; WDR5 (BioGRID) [PMID 33022573]; YARS1 (BioGRID) [PMID 22939629].